Spastic paraplegia 10, autosomal dominant
Homo sapiens, DisGeNET, all sources

UMLS: C1858712
Class: Disease or Syndrome

Score 0.3 or more (1):
KIF5A

Score below 0.1, mostly text-mined (15):
SPAST, ATL1, MAD2L1BP, KIF1B, KIF1A, DNM2, KIF5B, KIF5C, S100A4, SNTB1, SLC33A1, UBAP1, IFIH1, REEP1, CPT1C
